Transcription factor: NFYB (nuclear transcription factor Y subunit beta) (part 3 of 3)
Species: Homo sapiens
Database: UniBind robust binding sites
Method: ChIP-seq peaks with a well-placed motif match, within 1000 bases of a transcription start site; from most of the collection's experiments

Genes with a site, most supported first, continued:
ENSG00000289000, SETX, GFI1B, GTF3C5, LOC105376306, SLC2A6, RNU6ATAC, LOC105376314, PHPT1, ENSG00000288873, EDF1, TRAF2, MIR4479, SAPCD2, TPRN, TUBB4B, BX255925.4, MRPL41, ZMYND19, MSL3, TCEANC, PIGA, CLTRN, ENSG00000285602, CA5BP1,
AP1S2, TXLNG, RBBP7, CDKL5, DDX53, ACOT9, SAT1, SAT1-DT, LOC127933115, PCYT1B, POLA1, ARX, GK, MID1IP1, AF241728.2, ATP6AP2, EFHC2, RP2, NDUFB11, RBM10, CDK16, ARAF, ENSG00000289890, ELK1, UXT,
UXT-AS1, ZNF630, AC244636.3, ENSG00000291285, LOC791091, ENSG00000234391, SSX9P, PORCN, PORCN-DT, EBP, ENSG00000286268, RBM3, AC115618.1, WAS, SUV39H1, AC231533.1, HDAC6, PQBP1, TIMM17B, SLC35A2, PIM2, ENSG00000279155, OTUD5, ENSG00000288908, WDR45,
PPP1R3F, PAGE4, FAM156A, TSPYL2, KANTR, AL591212.1, HSD17B10, AMER1, AL356317.2, LAS1L, MIR223HG, EFNB1, OTUD6A, KIF4A, PDZD11, DLG3, DLG3-AS1, SNX12, ZMYM3, NONO, TAF1, ENSG00000237265, CXorf49C, PIN4, ERCC6L,
XIST, ENSG00000278039, RLIM, UPRT, ATRX, MAGT1, TRMT2B, CENPI, GLA, HNRNPH2, ZMAT1, MORF4L2, ENSG00000231154, ENSG00000288597, ENSG00000234345, DNAAF6, NUP62CL, PSMD10, ATG4A, ZCCHC12, LONRF3, ENSG00000227864, RHOXF1P1, STAG2, ENSG00000232412,
ZDHHC9, AIFM1, AL139234.1, ENOX2, PHF6, CT55, ZNF449, ZNF75D, INTS6L, INTS6L-AS1, RBMX, ENSG00000291054, EOLA2, EOLA2-DT, HMGB3, BX546450.1, GABRQ, NSDHL, CETN2, TREX2, HAUS7, IDH3G, SSR4, NAA10, MECP2,
EMD, ATP6AP1, ATP6AP1-DT, SLC10A3, IKBKG, DKC1, VBP1, RNF223, PRKCZ, PRKCZ-DT, LINC02780, RPL22, ACOT7, AL031848.2, AL590989.1, CLCNKB, ENSG00000291077, RNU1-1, AL137802.2, ENSG00000285853, ENSG00000285794, NIPAL3, RUNX3, TRIM63, IFI6,
EYA3, ATP5IF1, ENSG00000290123, KPNA6, IQCC, ENSG00000224066, MARCKSL1, ENSG00000254553, ZBTB8B, S100PBP, YARS1, ZMYM4, THRAP3, OSCP1, EPHA10, RHBDL2, RNU6-605P, HPCAL4, MFSD2A, ENSG00000213987, ENSG00000287587, DMAP1, GPBP1L1, TMEM69, EPS15,
TCEANC2, TMEM59, ENSG00000227453, FGGY, HSD52, MIER1, IL23R, AK5, AL136234.1, ENSG00000213540, SPATA1, GNG5, ENSG00000284882, ODF2L, KYAT3, RBMXL1, LOC105378842, ENSG00000289582, LRRC8C, LRRC8C-DT, ENSG00000271949, BARHL2, ZNF644, HFM1, CDC7,
BRDT, ARHGAP29, ARHGAP29-AS1, LOC124900436, LOC101928718, CTTNBP2NL, WNT2B, VTCN1, ZNF697, EMBP1, AL592494.2, GPHRA, NBPF25P, PEX11B, GNRHR2, CHD1L, H2BC18, CIART, ENSG00000289041, TARS2, MCL1, LOC107985203, AL592424.1, TUFT1, AL365436.2,
GATAD2B, LOC101928059, ENSG00000287064, KCNN3, SLC50A1, GBA1, SCAMP3, HCN3, SLC25A44, CD1D, ENSG00000227295, PEX19, USF1, ENSG00000289121, ADAMTS4, NDUFS2, PCP4L1, HSD17B7, MAEL, ADCY10, TBX19, BRINP2, FAM20B, SOAT1, SHCBP1L,
RGL1, ARPC5, SWT1, TRMT1L, TPR, AL136372.2, CFH, ENSG00000289697, ZNF281, IPO9, IPO9-AS1, BTG2, BTG2-DT, AC244034.2, RASSF5, CR1, TRAF5, MTARC1, ENSG00000286231, TAF1A, TAF1A-AS1, SUSD4, CNIH4, ENSG00000280157, AL136379.1,
IBA57, H2BC27P, PGBD5, LOC124904544, COG2, ENSG00000235371, ERO1B, AL365184.1, AHCTF1, CELF2, UPF2, CDNF, HSPA14, MSANTD7, RSU1, LOC105376435, AL358780.1, AL158211.3, PRTFDC1, ENSG00000285859, LINC01516, LINC00837, ENSG00000241621, ZNF33A, HSD17B7P2,
RASSF4, TMEM72-AS1, AL353801.3, CEP164P1, ZFAND4, ENSG00000236944, AL731537.2, IPMK, ANK3, AL592430.2, DNAJC12, TYSND1, SGPL1, ENSG00000289738, PSAP, ENSG00000231471, MCU, CHCHD1, ENSG00000288823, ZNF503, ZNF503-AS2, AC010997.3, RNU1-19P, GLUD1, AL157400.1,
PPP1R3C, HHEX, TBC1D12, ENTPD1, CCNJ, UBTD1, PYROXD2, TLX1, TLX1NB, PITX3, ENSG00000258114, MIR4681, ENSG00000289966, LINC02930, AC063960.1, CTBP2, FP565171.1, BNIP3, ADAM8, SCART1, IFITM1, RASSF7, LMNTD2, MIR210, MIR210HG,
DUSP8, KRTAP5-AS1, CDKN1C, NAP1L4, RRM1, TRIM34, ZNF214, NLRP14, WEE1, H3P33, BMAL1, ENSG00000290083, LINC02751, PIK3C2A, TPH1, CCDC34, RPS15AP31, AC090692.2, MIR129-2, ENSG00000255226, DDB2, TIMM10, MIR130AHG, BTBD18, FAM111A,
FAM111A-DT, LOC100422399, LBHD1, UQCC3, POLR2G, FERMT3, CDC42BPG, CDCA5, ZFPL1, CDC42EP2, ENSG00000289883, ENSG00000290061, TALAM1, PCNX3, MUS81, CCDC85B, ZDHHC24, ACTN3, LRFN4, KMT5B, LTO1, ANAPC15, ENSG00000256007, RSF1, AAMDC,
MIR4300HG, SYTL2, ENSG00000254727, CEP295, LINC02737, SIK2, DIXDC1, PTS, TTC12, TTC12-DT, AP001267.4, AP003392.4, VPS11, LOC124902769, ENSG00000245385, MIR100HG, BSX, DCPS, TIRAP-AS1, PRDM10, PRDM10-DT, IGSF9B, FOXM1, RHNO1, FERRY3,
RAD51AP1, MLF2, LOC100419928, ENSG00000256904, LINC02367, LINC01252, GPR19, CDKN1B, RPL13AP20, ENSG00000256615, KCNJ8, AC078776.1, RESF1, ENSG00000255760, FGD4, DNM1L, SYT10, CNTN1, H1-7, AC024257.5, TUBA1A, NCKAP5L, BCDIN3D-AS1, COX14, AC074032.1,
TNS2-AS1, ENSG00000257808, SLC61A1, HOXC12, HOXC10, ENSG00000251151, ENSG00000273049, ENSG00000250432, LINC02381, ENSG00000257350, BLOC1S1, ENSG00000258311, GDF11, OS9, TSPAN31, LINC02403, AC087883.2, ENSG00000280320, TBC1D30, GNS, ENSG00000288591, AC090023.2, GALNT4, ENSG00000270344, LOC124900325,
RNU4-41P, MIR1827, C12orf75, USP30, GPN3, FAM216A, ENSG00000241286, ENSG00000258373, TBX3-AS1, ENSG00000257883, TAOK3, PXN, RNU4-2, RNU4-1, POP5, SPPL3, ENSG00000286493, ORAI1, ZCCHC8, AC127002.2, RSRC2, KNTC1, NCOR2, LINC02359, ENSG00000279475,
ENSG00000256971, AC130404.2, ADGRD1, AC148476.1, LOC107984132, TUBA3C, TUBA3C-DT, CRYL1, SACS, ENSG00000289332, RNF17, PDX1, CCNA1, SUPT20H, RN7SKP2, ENSG00000276569, AL162713.2, ENSG00000226519, SMIM2-AS1, SMARCE1P5, SLC25A30, ENSG00000251015, ENSG00000288765, ENSG00000230142, LINC00383,
NDFIP2, NDFIP2-AS1, LINC00564, AL162493.1, LINC00391, ENSG00000289887, AL163541.1, ING1, ENSG00000290808, SOX1, CHAMP1, PIP4P1, RNASE9, TRAV10, LRP10, PABPN1, DHRS2, CHMP4A, ENSG00000254692, ENSG00000258038, BAZ1A, SRP54, ENSG00000258704, MIPOL1, LINC02307,
AL049870.3, NID2, SOCS4, WDHD1, FBXO34, FBXO34-AS1, LOC124903324, ENSG00000258556, SPTB, ENSG00000288779, LOC646548, AC004817.2, VSX2, RNU4ATAC14P, NRXN3, AL136501.1, AL133240.2, LGMN, ENSG00000279593, DDX24, IFI27L1, AL132796.2, CCDC85C, AL160313.1, MEG3,
ENSG00000274884, CDC42BPB, ENSG00000289207, TNFAIP2, ENSG00000259717, PPP1R13B, PPP1R13B-DT, ATP5MJ, TDRD9, CRIP2, ENSG00000234402, HERC2P2, AC087490.1, ARHGAP11B-DT, ARHGAP11B, KLF13, ARHGAP11A, ENSG00000262728, ARHGAP11A-SCG5, CHRM5, CDIN1, SRP14, SRP14-DT, FRMD5, B2M,
PATL2, TRIM69, AFG2B, SHC4, GALK2, COPS2, ENSG00000259467, ALDH1A2, ENSG00000259285, ENSG00000289571, TRIP4, CLPX, AC087639.2, LINC02204, UACA, PKM, REC114, AC022188.1, AC105137.2, SNUPN, ENSG00000260235, ENSG00000187812, ENSG00000291009, HMG20A, PEAK1,
PSMA4, ST20-MTHFS, ENSG00000288604, MIR549A, ABHD2, AC013565.3, MIR9-3, AP3S2, TTLL13, ENSG00000261147, IQGAP1, CRAT37, ENSG00000258765, AC087633.1, AC012409.3, LYSMD4, HBA1, ENSG00000290010, FAM234A, RAB40C, WDR24, Z92544.2, MSRB1, MLST8, RNPS1,
ENSG00000260778, PDPK1, LOC101929566, PKMYT1, AC004233.3, LOC124903629, ZNF200, ZNF597, IFT38, CORO7-PAM16, CORO7, ENSG00000285567, SNN, AC010333.3, RRN3, ENSG00000260735, NDE1, CEP20, ENSG00000279415, GPR139, CRYM, ABCA15P, ENSG00000283421, SMG1P3, ENSG00000291073,
UBFD1, EARS2, PALB2, DCTN5, IL21R, NFATC2IP, ENSG00000205534, ENSG00000279583, MAZ, AC009133.4, YPEL3, YPEL3-DT, SEPHS2, RNF40, CFAP119, ENSG00000280211, AC135048.3, CNEP1R1, ENSG00000261092, AC025810.1, AC007491.1, AC012181.1, AC012181.2, AC040174.1, ENSG00000260851,
LRRC36, KCTD19, DPEP2NB, DUS2, DDX28, CDH3, CDH3-AS1, LOC100420066, VAC14, ZNF19, IST1, AC004943.3, FA2H, LDHD, AC009163.7, AC025287.2, AC099524.1, KLHL36, AC025280.2, IRF8, APRT, ENSG00000256982, ANKRD11, ENSG00000197912, SLC43A2,
PRPF8, AC130343.2, WDR81, MIR22HG, ENSG00000262333, METTL16, SPNS2, ENSG00000229782, ZNF594, ZNF594-DT, LOC339166, ENSG00000285471, BTF3P14, EIF5A, CNTROB, TRAPPC1, RANGRF, USP43, AC118755.2, ENSG00000278944, ZNF18, ENSG00000289910, AC005304.1, LINC02096, ADORA2B,
AC093484.2, ZNF287, DRC3, TOM1L2, ALDH3A2, UBBP4, TUFMP1, POLDIP2, VMA12, ENSG00000258924, SPAG5, ENSG00000227543, BLMH, COPRS, SLFN12, TAF15, AC015849.2, ZNHIT3, GGNBP2, LHX1, LHX1-DT, ACACA, EPOP, MIR4726, PSMB3,
PIP4K2B, SNORA21B, STAC2, DNAJC7, ATP6V0A1, TUBG1, RETREG3, NBR2, SOST, MAP3K14, LINC02210, LINC02210-CRHR1, KANSL1, ARL17B, WNT3, CDC27, DLX4, COL1A1, MBTD1, UTP18, ENSG00000226364, MRPS23, DYNLL2, DYNLL2-DT, SEPTIN4,
TLK2, LIMD2, ENSG00000279369, PITPNC1, CDC42EP4, NUP85, MIR636, CYTH1, LGALS3BP, MIR4739, LINC02078, CBX4, ACTG1, SLC25A10, ASPSCR1, QTGAL, ENOSF1, ENSG00000263551, IGLJCOR18, RPL21P127, MIB1, TRAPPC8, AC009831.1, MAPRE2, ZSCAN30,
ZNF271P, AC011815.1, AC068688.1, HDHD2, FECH, NEDD4L, LINC01910, SPMAP2, BSG, ENSG00000267751, AC005379.1, WDR18, NDUFS7, UQCR11, ENSG00000267059, TCF3, GNG7, NFIC, MRPL54, FSD1, DUS3L, CLPP, AC011491.3, CLEC4GP1, ZNF558,
MBD3L1, AC008734.2, ZNF317, ZNF561, ZNF561-AS1, SLC44A2, CNN1, ZNF439, ENSG00000257355, ZNF878, ENSG00000213297, ZNF625, RNASEH2A, KLF1, TRMT1, EPHX3, SLC35E1, LOC105372295, KCNN1, ARRDC2, SUGP1, MAU2, YJEFN3, PBX4, GMIP,
ZNF506, ENSG00000267581, ZNF826P, LOC105372316, ZNF66, ZNF85, ENSG00000289297, ZNF430, ZNF738, ZNF100, ZNF43, ZNF208, ZNF729, GOLGA2P9, ENSG00000271149, ZNF99, ZNF728, ZNF730, AC074135.1, ZNF724, ENSG00000269107, ENSG00000283201, AC092329.4, ZNF91, ZNF254,
AC092279.1, AC005381.1, PLEKHF1, U2AF1L4, ENSG00000188223, PSENEN, ENSG00000267120, HSPB6, ZNF790-AS1, ZNF875, GMFG, SAMD4B, AC011445.2, TIMM50, PLD3, C19orf47, PRX, PCAT19, LYPD4, DMRTC2, CEACAMP10, TEX101, SMG9, ZNF234, ENSG00000289428,
APOC1, APOC1P1, PPP1R13L, POLR1G, IRF2BP1, BBC3, CCDC9, AC008532.1, INAFM1, AC011466.1, ODAD1, SULT2B1, HSD17B14, HRC, RCN3, SCAF1, PNKP, TBC1D17, AKT1S1, LINC01872, ENSG00000268595, IGLON5, ENSG00000269580, ZNF613, ZNF320,
ZNF816, ZNF816-ZNF321P, PRPF31, TFPT, LENG1, RPS9, AC245052.1, LENG8, LENG8-AS1, NLRP2, NLRP7, ZNF580, ZNF805, ZNF419, ENSG00000268107, ZNF671, ZSCAN18, ZSCAN22, LOC105372480, ZNF446, AC012313.7, AC108488.1, COLEC11, ASAP2, LRATD1,
KCNS3, WDR35, WDR35-DT, ASXL2, DPYSL5, IFT172, LINC01946, LINC02613, RPLP0P6, COX7A2L, LRPPRC, ENSG00000288707, ENSG00000226972, SIX2, AC093702.1, SOCS5, ENSG00000222005, BCYRN1, MSH6, ENSG00000223897, RPS27A, CLHC1, RPL31P30, ENSG00000277498, MDH1,
WDPCP, SNRPG, MCEE, MPHOSPH10, MOB1A, MIR6071, ST3GAL5, ENSG00000232504, RNU2-63P, LOC105374852, ENSG00000291025, KCNIP3, NCAPH, VWA3B, ATP5F1BP1, LOC105373508, AC018802.2, LINC02936, EN1, DBI, C2orf76, ENSG00000286206, LINC02572, ENSG00000286957, VDAC2P4,
RAB3GAP1, QTMAN, ZEB2, ENSG00000273537, ENSG00000277444, ORC4, MBD5, LYPD6, NEB, TANC1, LY75, LY75-CD302, TBR1, ENSG00000237844, B3GALT1, AC073050.1, SPC25, AC010092.1, MAP3K20-AS1, LINC01305, AC093459.1, LNPK, HOXD1, HAGLR, MIR7704,
HNRNPA3, AC079305.3, MIR4444-1, OSBPL6, AC021851.2, ZC3H15, CAVIN2, ENSG00000233766, TMEFF2, AC064834.1, ORC2, ENSG00000183308, AC009498.1, RPE, KANSL1L, AC006994.2, ENSG00000216721, EPHA4, AC079834.2, PAX3, CCDC140, CUL3, ITM2C, NPPC, ENSG00000289129,
AC114812.2, DNAJB3, HDLBP, SEPTIN2, FARP2, RNA5SP122, ATG4B, THAP4, ENSG00000237940, LINC03100, ENSG00000291147, AL110114.1, STK35, DDRGK1, CDC25B, AL356414.1, AL121890.4, MKKS, SLX4IP, TASP1, DSTN, LINC01427, ABHD12, AL121904.2, FRG1CP,
ENSG00000291100, MCTS2, C20orf203, SAMHD1, AL136172.1, MANBAL, SNHG17, MAFB, L3MBTL1, CD40, ENSG00000289072, SNORD12, ENSG00000277967, SNAI1, LINC01273, PTPN1, ATP9A, AL139824.1, GNAS-AS1, ENSG00000274491, ENSG00000275069, GNAS, TAF4, LOC105372705, HRH3,
AL450469.1, SLCO4A1, AL357033.1, RTEL1-TNFRSF6B, RTEL1, ZBTB46, MIR99AHG, AP001172.2, FDPSP6, ENSG00000287612, MAP3K7CL, TIAM1, TIAM1-AS1, SYNJ1, PAXBP1-AS1, OLIG2, TMEM50B, MORC3, AP000692.2, AP000696.3, CFAP410, AP001062.2, ENSG00000228709, COL18A1-AS2, LINC01694,
FTCD, CECR2, AC004471.1, SLC25A1, CLDN5, TRMT2A, RANBP1, ZDHHC8, DGCR6L, AC007663.3, AC007663.4, TMEM191A, LRRC74B, ENSG00000206145, ENSG00000290799, UBE2L3, ZNF280B, ZNF280A, DERL3, CABIN1, ENSG00000289489, TBC1D10A, SF3A1, CCDC157, GAL3ST1,
SMTN, AP1B1P1, LARGE1, RASD2, RBFOX2, IFT27, CIMIP4, SSTR3, PLA2G6, AL022318.1, PMM1, SMIM45, SMDT1, NDUFA6, NDUFA6-DT, AL021878.2, AC254562.2, TCF20, ENSG00000182057, ARFGAP3, SAMM50, LINC01644, SYCE3, LINC01266, ARL8B,
AC077690.1, AC022001.2, RPL32, ENSG00000287069, RNU6-822P, NR1D2, NKIRAS1, NGLY1, OXSM, CNOT10, CLASP2, ACAA1, SCN11A, RPL36P20, CCDC13-AS2, LRRC2-AS1, ENSG00000288718, DHX30, AMIGO3, SLC38A3, NPRL2, CYB561D2, ENSG00000272104, STIMATE, STIMATE-MUSTN1,
ERC2-IT1, LINC02040, ARL6IP5, SAMMSON, ENSG00000288679, NSUN3, DHFR2, TFG, HHLA2, SLC35A5, ATG3, ZNF80, COX17, POLQ, HCLS1, FAM162A, MIX23, WDR5B, WDR5B-DT, ENSG00000242531, SNX4, KLF15, TMEM108, PCCB, STAG1,
STAG1-DT, PIK3CB, ATP1B3, PLSCR1, ENSG00000242440, ENSG00000243347, SLC33A1, ENSG00000284952, LOC105374174, MLF1, MLF1-DT, EPHB3, EHHADH, MIR5588, FBXO45, WDR53, SENP5, ENSG00000289446, ENSG00000232783, ENSG00000290936, ZNF595, ZNF718, ZNF876P, ZNF732, FGFRL1,
AC147067.1, FAM53A, NOP14, GRK4, NSG1, AC113615.1, ENSG00000286176, AFAP1, LOC389199, WDR1, RNA5SP155, PI4K2B, SEPSECS, ENSG00000281501, ENSG00000248685, APBB2, TMEM33, ENSG00000249771, CORIN, RASL11B, KIT, AASDH, ENSG00000269921, CXCL10, RASGEF1B,
ENSG00000284516, COQ2, HELQ, MRPS18C, NKX6-1, MAPK10, PTPN13, AFF1, ENSG00000284968, LOC105377329, SMARCAD1, CISD2, ENSG00000286147, OSTC, GAR1, GAR1-DT, BBS12, ENSG00000224786, LINC01091, FAT4, ENSG00000249795, LINC02377, AC073429.2, AC018680.1, SLC7A11,
SMARCA5, SH3D19, AC104819.3, AC107074.1, GUCY1B1, AC021134.1, ENSG00000221891, FAM218A, LINC02504, HPGD, ENSG00000251584, RPL6P16, SORBS2, ENSG00000248925, PDCD6, PDCD6-AHRR, LINC01511, ENSG00000250106, DNAH5, MIR4637, AC020980.1, PRDM9, LOC124900957, ENSG00000290548, RAI14,
FYB1, NNT, ENSG00000248092, ISL1, ISL1-DT, DDX4, AC008391.1, MAST4, PIK3R1, KGD4, MCCC2, TNPO1, ENSG00000249085, ANKRA2, UTP15, LINC02122, S100Z, ENSG00000250258, ENSG00000205464, MEF2C, MEF2C-AS1, ARRDC3, SLF1, KIAA0825, AC025766.1,
ARSK, SKIC3, LINC01554, AC008592.4, ENSG00000251513, RGMB, RGMB-AS1, CHD1, LOC100289230, AC027315.1, FBXL17, ENSG00000286503, COMMD10, ENSG00000271918, DTWD2, RPL18P3, LYRM7, CDC42SE2, PPP2CA, MIR3661, ENSG00000270177, ENSG00000272772, PCBD2, ENSG00000279799, SIL1,
ENSG00000254363, AC008438.2, ZMAT2, VTRNA1-3, PCDHA8, PCDHGA12, DIAPH1, ENSG00000228737, PRELID2, JAKMIP2, ADRB2, ENSG00000249669, MIR145, TCOF1, IRGM, ANXA6, AC008641.1, PDGFRL2P, CLMAT3, LINC01845, LINC01947, LOC100128059, TLX3, ENSG00000275038, AC110011.1,
ERGIC1, AC008632.1, MSX2, N4BP3, RMND5B, RUFY1, CANX, AC008443.4, FOXC1, LINC01011, RNA5SP202, ENSG00000285219, GFOD1, AL132775.1, MRS2, RNU6-987P, H2BC1, H2AC1, H2BC2P, H2AC2P, H3C3, H1-6, BTN3A2, BTN3A1, ABT1,
ENSG00000290009, H2BC16P, H2AC16, H1-5, ZNF165, AL121944.1, ENSG00000225173, ENSG00000224157, HLA-F-AS1, ENSG00000227758, ENSG00000273340, HLA-G, HCG4P8, POLR1H, POLR1HASP, ENSG00000278773, TRIM26, HLA-L, TRIM39, HCG18, ENSG00000270604, HLA-E, MRPS18B, PPP1R10, MDC1,
TUBB, TCF19, CCHCR1, HLA-C, ENSG00000288813, ENSG00000229836, HLA-B, ENSG00000271581, MICA, HCP5, ENSG00000233902, MICB, PRRC2A, ENSG00000289375, CSNK2B, GPANK1, ENSG00000263020, MSH5, CLIC1, MSH5-SAPCD1, HSPA1A, HSPA1L, HSPA1B, ENSG00000289829, NEU1,
WHR1, DXO, ATF6B, FKBPL, RNF5, AGPAT1, GPSM3, HLA-DRA, HLA-DQB1, LINC03219, ENSG00000289559, HLA-DMA, ENSG00000248993, BRD2, AL645941.3, HSD17B8, HCG25, ENSG00000289975, PFDN6, WDR46, MIR6834, ZBTB22, DAXX, KIFC1, PHF1,
CUTA, SYNGAP1, ZBTB9, ENSG00000274259, BAK1, ZNF76, PIM1, RNF8, ENSG00000204110, SAYSD1, BYSL, MED20, ENSG00000288721, CRIP3, ENPP4, AL035701.1, GSTA4, RN7SK, KHDC1-AS1, UBE3D, PGM3, RWDD2A, SNHG5, AL133457.1, SIM1,
BEND3, OSTM1, AL390208.1, CD164, TRAF3IP2, RFPL4B, RWDD1, ENSG00000289304, VIM2P, TBPL1, ENSG00000229017, EPM2A, AL023806.1, ENSG00000289851, AL031056.1, AL355297.2, MIR4466, SNX9, SNX9-AS1, AL078604.4, CHST12, TTYH3, C1GALT1, LOC105375148, ENSG00000231525,
TOMM7, ENSG00000286703, SKAP2, ZNRF2, ENSG00000196295, ITPRID1, ELMO1, BLVRA, TUBG1P, LINC03209, C7orf57, LOC650226, ZNF722, ZNF727, ENSG00000285544, ENSG00000286456, ENSG00000282381, VKORC1L1, LOC105375344, CALN1, GTF2IRD2, GTF2IRD2B, HIP1, CCDC146, ENSG00000214439,
ENSG00000291121, ENSG00000105793, ENSG00000280440, CLDN12, ENSG00000273299, FZD1, ENSG00000285772, COL1A2, PDK4, ENSG00000231170, DLX6, NPTX2, ENSG00000288889, CYP3A5, TRAPPC14, MIR4658, ZCWPW1, MEPCE, ACHE, MIR4285, PRKRIP1, ENSG00000290830, EFCAB10, BCAP29, AC004839.2,
ENSG00000243345, AC006159.1, ENSG00000235945, FAM3C, SPAM1, METTL2B, LOC105375501, ENSG00000290319, AKR1B1, LOC392145, ZNF282, ENSG00000214106, LOC105375614, ARHGEF10, ENSG00000291048, ENSG00000254367, LOC105379230, ENSG00000253695, PINX1, LONRF1, TNFRSF10B, TNFRSF10B-AS1, ENSG00000253483, NKX2-6, AC012574.1,
STC1, EBF2, DPYSL2, FBXO16, ENSG00000259196, ENSG00000254013, ENSG00000253961, AC068672.1, ENSG00000247134, ZNF703, ZMAT4, THAP1, ENSG00000286837, SPIDR, LINC01606, MYBL1, SGK3, LOC107986951, UBE2W, ENSG00000258677, ENSG00000286113, AC084706.1, ENSG00000253799, LOC105375638, AC010834.3,
INTS8, CFAP418, CFAP418-AS1, MTDH, AP002982.2, ZNF706, LINC02844, ENSG00000253997, LINC01608, RAD21, RAD21-AS1, MIR3610, TRIB1, ENSG00000253438, PTCSC1, PTP4A3, ASTILCS, ARC, PYCR3, SLC39A4, DMRT2, RIC1, INCR1, ERMP1, KDM4C,
FOCAD, FOCAD-AS1, ENHO, IL11RA, UNC13B, IGFBPL1, FRG1HP, NMRK1, OSTF1, ENSG00000279715, MIR548AU, PTCH1, RNU6-1160P, CTSV, LOC102724684, TMEM245, ALAD, ZNF79, NAIF1, SET, ENSG00000234705, ENSG00000204055, GPR107, ENSG00000289226, FUBP3,
FIBCD1, CACFD1, CARD9, ENSG00000289701, ENSG00000272679, MT-TL1, MT-TV, MT-RNR2, MT-ND3, MT-ND4, MT-CO3, MT-TG, MT-TR, MT-ND4L, PLCXD1, GTPBP6, SLC25A6, ENSG00000289620, GYG2, FAM9B, MID1, ASB9, SYAP1, REPS2, SCML1,
PDHA1, PDK3, H2AP, KDM6A, ENSG00000288759, SSX5, LOC100420083, SSX1, SSX3, ENSG00000225055, GRIPAP1, TFE3, SSX8P, SSX7, ENSG00000228354, PHF8, APEX2, ARHGEF9, LOC128031833, STARD8, IGBP1, TEX11, ENSG00000215120, PBDC1, PGK1,
DACH2, TMSB15A, H2BW1, H2BW2, FAM199X, MID2, NXT2, CT47C1, MEMO1P4, AL591643.1, USP26, ENSG00000236491, ENSG00000063587, DNASE1L1, TAFAZZIN, CMC4, BRCC3, MTCP1
